Organism: Mus musculus
Source: miEAA, GO Annotations indirect mature

microRNAs (3):
mmu-miR-155-5p, mmu-miR-223-3p, mmu-miR-5101

microRNA set: organic phosphonate metabolic process (GO:0019634)
